microRNA set: RP11-493E3.1
Species: Homo sapiens
Database: miEAA, NPInter mature

microRNAs (1):
- hsa-miR-136-3p
